lefty
Homo sapiens, Harmonizome dataset GeneRIF Biological Term Annotations

Set type: biological term
Association: gene-biological term associations from literature-supported statements describing functions of genes
Measurement: association by literature curation

Genes (8):
- PCSK5 (proprotein convertase subtilisin/kexin type 5)
- NODAL (nodal growth differentiation factor)
- LIPG (lipase G, endothelial type)
- PCSK9 (proprotein convertase subtilisin/kexin type 9)
- ADAMTS4 (ADAM metallopeptidase with thrombospondin type 1 motif 4)
- LEFTY1 (left-right determination factor 1)
- MIR302A (microRNA 302a)
- LEFTY2 (left-right determination factor 2)
